Organism: Homo sapiens
Source: ChEA3 tissue library, urinary
Content: genes co-expressed with the factor in samples of this tissue

Co-expressed genes (300):
PREX1 OR5B21 LRRC8C ATP5MFP6 YWHAQP6 GPR68 CCRL2 SRGN PDE4B CMA1 SERPINB9 PMP22 TRBV29OR9-2 RASA3 AQP9 ETS1 AC092580.2 CFAP161 S1PR1 MSN MAMLD1 CD93 RP11-62J1.3 TRBJ2-7 AC079199.2
RP11-155N3.4 ADGRE3 PLAUR CTD-2010I16.1 CTD-2017C7.3 MCEMP1 RP3-425C14.6 TIMP1 MAP4K4 CBL LIPN RP11-792A8.3 RP11-417N10.5 CXorf65 MXD1 MMP8 WIPF1 RP11-176H8.3 LGALS12 TRGV7 ACOD1 SDCBPP1 UTS2 CCR3 RP3-522P13.2
RP11-390F4.2 IGHV3-29 TRAV22 TRAJ20 RP11-558F24.2 RP11-397E7.1 PGAM4P1 AC019206.1 LL22NC03-48A11.14 INHBA RP11-700E23.3 OR5A1 RP11-413E1.2 GLUD1P4 TRBV6-1 IL2RA RP4-742C19.12 PGBD4P1 TRAV24 RP11-247I13.6 TRBV6-3 RP11-34E5.4 ALG3P1 OR5B12 TRAJ36
IGHV6-1 OR5AR1 MTCO3P8 MTCO3P24 GS1-69O6.1 CASKP1 MMP19 RPL5P31 NPBWR2 MEDAG RP11-603B13.1 RPS16P5 RP11-548N1.1 RP11-116B19.2 TRGV10 MRPL53P1 TRBV7-9 PALM2AKAP2 OR52P2P TRAV35 RP11-132E11.4 TRGV5P PRG4 PYHIN5P RP11-893G17.4
RP11-214K3.5 ITGAX AC024937.2 AC011742.3 OR7E115P RP11-388E23.4 HNRNPA1P29 RP11-697H9.5 CTD-2370N5.3 RP11-44K6.5 RP11-295P22.4 OR1J1 RHOJ KLF3P1 CACNG1 OR2G3 TRBV6-2 RP1-281H8.3 TRAJ50 RPS2P24 NDUFB4P10 TRBVB RP11-82K18.2 TRAV20 RPL38P1
RP4-738P11.4 RP11-571F15.2 LAPTM5 MTND4LP11 IL1B LLNLR-271C9.1 GNLY RP4-612B18.3 STX11 GAPT RP11-56H16.1 KRTAP8-1 RP11-627K11.3 RP11-163O19.16 GRK5 OGFOD1P1 OR52P1 PRSS33 ADGRL4 RP11-224O19.4 PRKCH AC006116.13 MOB3A OR4A8 STARP1
IL18RAP MYCT1 CPA3 SERTAD2 ELK3 TREML5P IGHV3-76 DPEP3 CTD-2262B20.1 RP11-640N20.5 STK10 RP11-392A14.9 TRAJ49 SOX7 RP11-3K24.3 CTC-287O8.1 SH2B3 ZNF863P SHLD2P2 TRGVB NFATC2 RPL31P56 RP11-286H14.1 TRBV25-1 MTND4P1
RP5-1174J21.2 HNRNPA3P5 GPR171 AC103563.2 RP11-720N19.1 H2AZP6 SH3BGRL3 ATP6V1G1P6 HIVEP1 AC128677.3 RP11-481K16.2 SERPINB8 BCL6B TMIGD3 JAK1 TRAJ2 CEACAM21 RP11-465I4.3 RP11-667K14.8 IL7R TRDJ3 MARCHF4 RP5-1042K10.12 TRAJ18 PEAR1
TRAT1 AC090154.1 IGKV3D-7 TRBV5-4 SLC4A10 TRGV9 TNFSF4 AC069542.1 OR5BB1P CD300LF FAM78A ADGRG3 ACTN4P2 RPS12P27 POLHP1 KIR2DL4 ZNF519P4 ARHGDIB C5orf58 P2RY10 OR51V1 GZMB DDI1 NKX3-1 ERN1
GAPDHP21 PGF AC004824.1 AC004824.2 CSGALNACT2 LCP2 CSGALNACT1 TRBV12-4 CST7 RP11-248C1.4 CTD-2302E22.5 RP11-572F4.1 SFR1P1 PLET1 RP11-456P18.2 MBOAT4 RP11-872D17.8 ITGA5 CHADL RP11-190C22.1 PTPRC FCER1G PECAM1 ANKRD60 ABCA1
IL2RG RAB7A MTND2P7 NLRC4 SLC12A6 OR51R1P SLAMF1 RP11-60E8.2 THAP2 GNGT2 CD53 RP11-170L3.4 CTSG TRAV12-3 FERMT3 CNRIP1 TIMM9P1 DTHD1 ZNF438 TRAJ11 TSPAN16 ECE1 NFKB1 RP11-249L21.2 LHFPL2
TRAJ16 XXBAC-B476C20.11 SLC9B2 MARK2P12 STEAP1B CYCSP40 IKZF1 PTGS2 RP11-56B16.2 RP11-813P10.1 RP11-212F11.1 KDR TPM3 GEM RP11-173E2.1 FCMR SUMO4 GS1-115G20.2 FAM124B SSXP10 GPR141 SINHCAFP1 RP11-616K22.1 KCNA3 CDK17

Transcription factor: RFX8 (regulatory factor X8)
